Organism: Homo sapiens
Source: Enrichr library Rummagene signatures
Set type: gene sets mined from supplementary tables of open-access papers
Resource: https://rummagene.com/

Labelled up (451):
HLA-DQB2, HCCS, ICAM4, GALNT10, CEACAM1, PDE5A, SEMA3C, GHRHR, CCZ1B, AURKA, ABI2, CTSB, ITGA2B, EPHX3, HIC2, PML, MYO10, TMEM183BP, PCDH17, CAPN6, SYNM, SERPINB3, ATG16L1, ABCC6, NME8,
ITGB3, RPRD2, AGPAT1, STX5, TNPO3, AIMP2, SGCD, ITGB4, CEACAM7, RNASE1, ETV1, COG2, FDFT1, GPR153, CDH19, ADGRG3, TNIP3, GNAO1, SH3BP5, AREG, LBP, WASHC4, TBCE, PEF1, HOMER1,
DIAPH2, SQOR, HLA-DQB1, BRAP, FLVCR2, RORB, NF1, SLC43A1, CPM, KDELR1, GNAS, FANCI, SMG7, ZKSCAN8, TMPRSS2, KIF18A, TPSB2, CTDSPL, AMFR, GDF9, ARIH1, TMEM248, SEZ6L, ZNF407, PSG1,
ADGRL3, FRMD4A, EPB41L4A, SNAI2, RNF130, REEP5, AAGAB, ZNF281, MCM4, CREM, ENTPD3, TMEM144, SSH1, FBLN1, CEACAM21, GNAI2, CCNB1, RIPK2, CLU, PDE4A, PSG6, OASL, HSPB6, KCNE5, ASPN,
KIDINS220, POLR3C, CRHR2, SMAD1, PRRC1, ITSN2, VCAM1, CASP1, FRK, MECOM, CBLB, PTTG2, PSG7, BST2, SOWAHC, MAP2K7, GNAT1, GPR88, AKAP13, PKM, NEK1, SLC12A3, CCR4, RTCA, IL22RA1,
HNRNPH2, PCTP, KRT24, TRA2A, APOC1, YY1AP1, CES3, CES1P1, SLC1A6, DHX35, TRIM10, KRT23, SPTLC2, KLF9, PAX2, NRDC, NXF1, PCDH11X, SUPT20H, LARP4B, PDP1, MSR1, PSMD1, EIF3A, MRPS15,
PARP11, TLN2, IL9R, KIF5B, FGF7, MYO6, HEATR6, NUDT6, MNDA, DUSP2, SLC25A20, SYN1, HIC1, PDE3A, ETFA, NPTX1, KCND3, EPOR, GON4L, RAP2A, U2AF1, CGGBP1, NCOA3, UNC93A, CTSZ,
DUSP6, TIMP1, GPR135, KCNMA1, BGN, MID1, FPR3, APLP2, F2R, PDCD6, PTTG3P, LIMS1, UBAP2L, ING1, HOXC4, LANCL2, ARID4B, TOX, PCDH11Y, PSG8, ATP1B3, PTTG1, PLSCR1, TNFAIP3, SLC27A2,
PTEN, NAV3, MYCBP2, TFDP3, CBS, GABARAPL2, ARHGEF15, SOS2, SYT11, PPFIBP1, EHMT2, LDLR, ACTL6B, NUAK1, PRELP, TRIP12, IRAK3, TIMM17A, CXXC4, ASS1, P2RX1, IL18R1, CEACAM6, MTMR10, RPS6KA6,
PRKDC, ITGB1BP2, OSBPL1A, CDYL, CCIN, OLFML2B, BPNT2, SRSF7, PGK1, SLC67A2, TBC1D8, RBM15B, ECHDC3, EEF2, SLA, CHIA, GLI3, DUSP3, MTMR3, BMP6, CD86, CEBPD, NR4A1, MAP4K4, KYNU,
DDIT4, ECPAS, SYNCRIP, MGAT4B, MACROH2A1, PPP2R5B, NFKBIA, QSOX1, PHIP, SSX2IP, HBA1, MLANA, CST7, FPR2, SORT1, HADHB, GTF2H1, CRYBA1, CADM1, SOCS1, DMWD, BMX, TSC22D3, FGFR3, WDR1,
ANXA4, RUFY1, SEC23IP, GZMH, SETBP1, RGS5, MR1, CA2, GZMB, MCMBP, RNGTT, CMKLR1, PINK1, DLGAP4, STK38, XAF1, ICAM1, RAB9A, ALDH2, TPSAB1, TFDP1, KCNK1, ARRB2, TMEM183A, ASRGL1,
SON, ABHD6, MLLT10, TAL1, KCTD14, TLX2, CORIN, IL1RN, FLT3, DRC8, NPAS3, LPL, HBS1L, POLR3G, EDN1, PTPRM, RRM2, NINL, SPATS2L, RGS2, SAP30, EFHD2, ARIH2, ENC1, PROX1,
MAPK14, USP39, ST14, LMTK1, SH3BGRL, SPINK5, BTG1, CD151, ZC3H7B, PDE4D, HP, HNRNPM, AVIL, IVNS1ABP, USP33, MAFG, CHAT, CCRL2, LDLRAD4, HMGXB4, MANBA, PLOD1, OR2C1, AKTIP, EXT1,
HFE, EGR4, SERPINB4, OAS3, PYHIN1, LRRFIP1, ADNP2, CA12, RRAGA, CEACAM5, PTN, BPNT1, HERPUD1, EDN3, MS4A5, CPVL, CBX4, HBA2, PARP1, FSTL1, TSPO2, NR1H4, HPSE, VDAC2, LAP3,
SHROOM2, TSN, SCO2, FAM110B, SATB2, NPY1R, ALKBH1, RNF115, SPAG8, PSG9, ADORA2B, ZBTB38, CCZ1, TGFBI, MCHR1, CES1, ATP5F1B, HGD, SFTPB, ETFDH, MYL12A, PSG3, OTUD7B, PPP1R3D, EPHB1,
LRP1, HPR, TNPO1, PLCH1, CYP1B1, PTPN2, SYNGR1, FOXD1, H2BC5, PSMD11, ACAA2, VCAN, S1PR5, PCGF2, MYL12B, SP100, GABRR1, PRDX2, ACTN2, ASMT, TRPC4, FKBP5, SHCBP1L, MAP2K6, ERCC3,
ACVR1B, ACOT9, GFRA2, RTCB, TRPM3, RSRC1, CDK3, MDH2, CIB2, MEGF9, CHAF1A, MOCS1, INPP4A, RUFY3, UFSP2, LRRFIP2, IL18RAP, PSG4, ASXL1, SLC7A7, GREB1L, SSRP1, CD163, PCNX1, OGT,
BFSP1

Gene list: PMC5852864-1590465.f1.xlsx-up-down-down
Study: PMC5852864
